Organism: Homo sapiens
Source: miEAA, miRWalk Pathways mature

microRNAs (24):
hsa-miR-100-5p, hsa-miR-671-5p, hsa-miR-766-3p, hsa-miR-484, hsa-miR-375-3p, hsa-miR-7-5p, hsa-miR-181b-5p, hsa-miR-941, hsa-miR-326, hsa-miR-193b-3p, hsa-miR-26b-5p, hsa-miR-615-3p, hsa-miR-210-3p, hsa-miR-324-3p, hsa-miR-423-3p, hsa-miR-34a-5p, hsa-miR-221-3p, hsa-miR-128-3p, hsa-miR-877-3p, hsa-miR-1-3p, hsa-miR-30a-5p, hsa-miR-331-3p, hsa-miR-505-3p, hsa-miR-373-3p

microRNA set: WP438 Non homologous end joining
